microRNA set: GO0006833 water transport
Species: Homo sapiens
Database: miEAA, miRWalk GO mature

microRNAs (47):
hsa-miR-92a-3p, hsa-miR-197-3p, hsa-miR-590-3p, hsa-miR-124-3p, hsa-miR-98-5p, hsa-miR-320a-3p, hsa-let-7b-5p, hsa-miR-744-5p, hsa-miR-22-3p, hsa-miR-186-5p, hsa-miR-204-5p, hsa-miR-363-3p, hsa-miR-17-5p, hsa-miR-1-3p, hsa-miR-196b-5p, hsa-miR-423-3p, hsa-miR-877-3p, hsa-miR-18a-3p, hsa-miR-365a-3p, hsa-miR-331-3p, hsa-miR-615-3p, hsa-miR-215-5p, hsa-miR-93-5p, hsa-miR-192-5p, hsa-miR-193b-3p,
hsa-miR-21-5p, hsa-miR-375-3p, hsa-miR-769-3p, hsa-miR-320b, hsa-miR-33b-5p, hsa-miR-16-5p, hsa-miR-324-3p, hsa-miR-96-5p, hsa-miR-1260b, hsa-miR-877-5p, hsa-miR-155-5p, hsa-miR-182-5p, hsa-miR-25-3p, hsa-miR-99a-5p, hsa-miR-335-5p, hsa-miR-1301-3p, hsa-miR-10a-5p, hsa-miR-103a-3p, hsa-miR-7-5p, hsa-miR-1296-5p, hsa-let-7d-5p, hsa-miR-19b-3p
